GO term: negative regulation of thymocyte aggregation
Species: Mus musculus
Database: Gene Ontology annotations
Description: Any process that stops, prevents or reduces the frequency, rate or extent of thymocyte aggregation.
Identifier: GO:2000399
Synonyms: negative regulation of immature T-lymphocyte aggregation; negative regulation of T cell precursor aggregation; negative regulation of thymic lymphocyte aggregation
Parent terms: is a negative regulation of leukocyte cell-cell adhesion; is a regulation of thymocyte aggregation
Regulates: negatively regulates thymocyte aggregation
Aspect: biological process
Evidence codes: NAS non-traceable author statement

Genes annotated directly (1):
- Adam8 (a disintegrin and metallopeptidase domain 8): involved in, NAS PMID:20856819
